TG(18:3(9Z,12Z,15Z)/24:1(15Z)/22:6(4Z,7Z,10Z,13Z,16Z,19Z))
Homo sapiens, Harmonizome dataset HMDB Metabolites of Enzymes

Link: http://www.hmdb.ca/metabolites/HMDB55251
Set type: metabolite
Association: protein-metabolite associations by manual literature curation
Measurement: association by literature curation

Genes (34):
CPT1B, SLC27A1, APOB, CEL, MOGAT2, DGAT2, LIPE, LIPG, PNLIPRP2, APOA5, MGLL, DGAT1, P4HB, APOA1, PNLIP, CD36, APOA4, MTTP, LIPA, APOC3, PNPLA3, CETP, PLB1, PNPLA4, CPT1A,
CPT2, LIPF, LPL, CES1, LIPC, PNLIPRP1, APOE, MOGAT1, MOGAT3
